Set: Layer 6 Car3+ Glutamatergic Neuron, Intratelencephalon-Projecting CL0000679
Species: Homo sapiens
Database: Enrichr library Azimuth Cell Types 2021
Set type: marker genes of a cell type
Resource: https://azimuth.hubmapconsortium.org/

Genes (10):
B3GAT2, GAS2L3, KCNMB2, NR4A2, NTNG2, OLFML2B, POSTN, RNF152, STK32B, THEMIS
